Organism: Rattus norvegicus
Source: Gene Ontology annotations
Aspect: biological process
Evidence codes: ISS sequence or structural similarity

Genes annotated directly (1):
- Jmjd6 (jumonji domain containing 6, arginine demethylase and lysine hydroxylase): involved in, ISS

GO term: peptidyl-lysine hydroxylation to 5-hydroxy-L-lysine
The hydroxylation of peptidyl-lysine to peptidyl-5-hydroxy-L-lysine.
Identifier: GO:0018395
Parent terms: is a peptidyl-lysine hydroxylation
